Gene list: Duane syndrome
Species: Homo sapiens
Database: Enrichr library Rare Diseases GeneRIF ARCHS4 Predictions
Set type: genes associated with a disease
Resource: https://www.ncbi.nlm.nih.gov/gene/about-generif

Genes (200):
ADAM11, ADCY1, ADGRB2, ADGRL1, AGAP1, AKAP6, ANK2, APBA1, APBA2, APBB1, APLP1, ARHGEF9, ARNT2, ASPNAT, ATCAY, ATP1A3, ATP6V0A1, ATP9A, B3GAT1, B4GALNT4, B4GAT1, BMERB1, BRSK1, BRSK2, BSN,
C14orf132, CACNA1B, CACNA2D1, CACNG7, CADM3, CADM4, CALY, CAMK2A, CAMKV, CDK5R1, CDK5R2, CELF3, CELSR2, CELSR3, CHD5, CLASP2, CLCN4, CLIP3, CNTFR, CPLX2, CRMP1, CTNNA2, CTNND2, DBN1, DCLK1,
DCTN1, DIRAS1, DLG4, DNAJB5, DNAJC6, DNM1, DOCK3, DPYSL3, DPYSL4, DPYSL5, ELAVL3, ENC1, ENO2, EPB41L1, FAM131B, FEZ1, FNBP1L, GALNT17, GDI1, GNAO1, GPRIN1, GRIN2A, HPCAL4, IGLON5, INA,
INPP5F, JPH3, KALRN, KCNA2, KCNQ2, KIF1A, KIF1B, KIF3C, KIF5A, KIF5C, KLC1, MAGED4B, MAP1A, MAP2, MAP6, MAPK10, MAPK8IP1, MAPK8IP2, MAPRE3, MAPT, MAST1, MEIS3, MGAT5B, MPP2, MYH10,
NACAD, NAPB, NCAM1, NCDN, NCS1, NDFIP1, NDRG4, NEO1, NFASC, NGRN, NKAIN1, NLGN2, NMNAT2, NOVA1, NOVA2, NPTXR, NREP, NRXN2, NSG2, NUAK1, NYAP1, OLFM1, OLFM2, PAFAH1B1, PAK3,
PCBP4, PCSK1N, PDZD4, PFN2, PIANP, PNMA2, PNMA8A, PNMA8B, PODXL2, PPFIA3, PPP2R2C, PREPL, PRRT2, PSD, PTPN5, PTPRD, PTPRS, RAB3A, RAB3C, RAB6B, RBFOX1, RBFOX2, REEP2, RGMA, RIMS3,
RIMS4, RP3-403A15.5, RP5-1187M17.10, RTN1, RUFY3, RUNDC3A, RUSC2, SCAMP5, SCN2B, SCN3B, SCRN1, SCRT1, SEPTIN3, SEZ6L2, SLC12A5, SLC22A17, SLC8A2, SLIT1, SNAP25, SNAP91, SPTAN1, SPTBN4, STMN3, STMN4, STOX2,
STX1B, STXBP1, SULT4A1, SV2A, SYN2, SYP, SYT1, SYT11, TAGLN3, TENM4, TMEM151B, TMEM59L, TMOD2, TSPAN7, TUBA1A, TUBB2A, TUBB2B, TUSC3, UCHL1, UNC13A, VANGL2, WASF1, WASF3, YWHAG, YWHAH
